Gene set: ETV3-19796622
Species: Mus musculus
Database: Enrichr library ESCAPE
Study: PMID:19796622
Set type: gene sets from embryonic stem cell studies: binding targets, perturbation responses, interactions and screen hits
Resource: http://www.maayanlab.net/ESCAPE/

Up-regulated or higher (595):
1700001J03Rik, 1700027A07Rik, 1700029M20Rik, 1700049E17Rik1, 1700049E22Rik, 1700112J05Rik, 1810063I02Rik, 2210409E12Rik, 2300002M23Rik, 2310008N11Rik, 2310030A07Rik, 2310058D17Rik, 2310065F04Rik, 2410152P15Rik, 2810029C07Rik, 2810455O05Rik, 4731417B20Rik, 4831440E17Rik, 4833419E13Rik, 4921521D15Rik, 4930433N12Rik, 4930448I18Rik, 4930455B14Rik, 4930458A03Rik, 4930465M20Rik,
4930542C21Rik, 4930546K05Rik, 4930579K21, 4931432P07Rik, 5031438A03Rik, 5330430C04Rik, 5330434G04Rik, 5430427N15Rik, 5430440P10Rik, 5830433I10Rik, 6030445D17Rik, 9030625G05Rik, 9330209N08Rik, 9430027B09Rik, 9430085M18Rik, A130038J17Rik, A130078K24Rik, A2m, A630001O12Rik, A730011C13Rik, A730020M07Rik, Abcb11, Abcc12, Abcc3, Ablim1,
Accsl, Ackr3, Acot3, Acp3, Adam6b, Adamtsl1, Add2, Adgrd1, Adh4, Adipoq, Aebp2, AI848258, Aif1, Airn, Ak8, Aldh1a3, Alox12e, Alppl2, Ampd3, Angptl8, Ankrd33b, Ankrd61, Ankrd66, Aoc3, Aox3,
Aox4, Ap3b2, Apln, Apobec2, Apof, Apol6, Aqp3, Arid5a, Armc2, Art4, Asgr2, Bnc1, AU015836, AU018797, Aurkc, B230206L02Rik, Bace2, BC006965, BC018465, BC037156, BC037703, BC048679, BC055111, BC106175, Bhmt2,
Bst1, Btnl1, C130023O10Rik, C1qtnf5, C1qtnf9, C230040D14, C330004M20Rik, C330026N13Rik, C78900, C81272, Ca8, Cabp2, Cabp4, Calcoco2, Camk1d, Camk2n1, Casp14, Casz1, Cbfa2t3, Ccdc171, Ccdc3, Ccl2, Ccnb2-ps, Ccr6, Cd2,
Cd200l1, Cd38, Cd59a, Cd8a, Cdh26, Cdk15, Cdkl4, Ceacam1, Ceacam10, Ceacam2, Cfap251, Cidea, Cited4, Cldn5, Clec2l, Clec4g, Cmtm5, Cntn6, Col13a1, Col9a2, Cpne5, Cpvl, Crygb, Crygc, Cryge,
Csf3r, Csrnp2, Ctcflos, Gip, Ctsc, Cxcl11, Cyp2t4, Cysrt1, D230017M19Rik, D630003M21Rik, D630039A03Rik, D730003K21Rik, D7Zem2, D830014E11Rik, D930028M14Rik, DBPHT1, Dclk1, Dcst1, Defa-rs2, Defb42, Dido1, Dixdc1, Dkk1, Dkkl1, Dlgap3,
Dlx1as, Dnai7, Dnajc6, Dnase1, Dppa3, Drp2, Drc2, Drd4, E130018N17Rik, E2f2, Ebf2, Eci3, Efnb1, Elf5, Enkur, Epha4, Ephb1, Erg, Esam, Esrrg, Esx1, Eya1, F9, Fam163a, Fam169b,
Fam170b, Fam3d, Fam53b, Fam81a, Fasl, Fgfr2, Frmd4a, Fstl5, G0s2, G430049J08Rik, Gabra2, Gabrp, Gad1, Gast, Gata6, Gbp5, Gcnt3, Gfra3, Gjb4, Gjb5, Glis3, Gm10109, Gm11696, Gm12866, GM1358,
Gm1604a, Gm16412, GM1713, Gm38414, Gm5086, Gm5134, Gm5600, Gm5627, Gm5821, Gm5919, Gm6117, Gm6521, Gm7898, Gm7972, Gm9796, Gmnn, Gpr171, Gpr20, Gpr21, Gprc5a, Gpx2-ps1, Grhl3, Gria3, Grid2, Grip2,
Gsg1, H2al1m, H2bw2, H3c13, Hal, Has3, Herc6, Hes3, Hesx1, Hhip, Higd1b, Hkdc1, Hmces, Hormad2, Hoxa2, Hrc, Hs3st3b1, Ica1l, Icam2, Ifit1, Igfbp5, Igsf21, Iigp1, Il17f, Il31,
Inha, Inhbb, Iqcf5, Irak4, Isoc2a, Itih6, Itln1, Itpka, Jcad, Kank4, Kcng4, Kcnrg, Kdr, Khdc3, Khsrp, Kit, Kl, Klf2, Klhl24, Klk10, Klk15, Klk1b1, Klk1b24, Klk1b26, Klk1b3,
Klk1b5, Klk1b7-ps, Klk5, Klk7, Kpna7, Krt20, Krt79, Krtap31-1, Kynu, Lax1, Lce1g, Lcor, Ldb2, Lgals2, Lim2, Lingo4, LOC386392, LOC432488, LOC56304, Lonrf2, Lpin1, Lrrc15, Lrrc34, Lrriq4, Lrtm2,
Magea9, Magec2, Mbl2, Mc2r, MCG_21548, Mcmdc2, Mdfic, Mdga1, Meis2, Meltf, Meox1, Meox2, Mfrp, Mfsd2b, Mgat5b, Mia, Mib2, Mir503hg, Mobp, Mok, Morc2b, Mpped2, Mpz, Mras, Ms4a5,
Ms4a7, Mt4, Muc19, Mybpc1, Mymx, Myo18b, Myo1a, Myo1g, Myo1h, Myo5c, Myof, Myom2, Myrfl, N4bp3, Nebl, Nemp1, Neurl3, Ngfr, Nhs, Nid1, Nkx6-3, Nlrc3, Nnmt, Notch4, Notum,
Nppb, Npy, Nr0b1, Nr3c2, Nr5a2, Nrk, Oas1d, Obox6, Olig3, Oog1, Oog2, Opn4, Oprm1, Or2o1, Or4d6, Or4m1, Or4p8, Or51i2, Or8g26, Osm, Papolb, Parvb, Pbp2, Pbx1, Pcdh12,
Pcdh8, Pcdhb12, Pck1, Pcolce, Pdilt, Pdlim4, Pdlim5, Pdzk1, Pepf, Pgk2, Pgm5, Pip5k1a, Pkd2l1, Pkd2l2, Pla2g12b, Pla2g4e, Plac1, Plekhs1, Plpp3, Plppr5, Plxna4, Pnpla3, Pnpla5, Pof1b, Ppbp,
Ppp1r16b, Ppp1r9a, Pramel52-ps, Pramel6, Pramel7, Prdm16, Rax, Prmt8, Prr33, Prss35, Ptger2, Ptgs2, Ptprb, Ptprz1, Pygl, Pyroxd2, Pyy, Rad51ap2, Rasgef1a, Rasgrp1, Raxos1, Rcan2, Rdh8, Reg1, Ren2,
Rflna, Rgma, Rgs8, Rhox10, Rhox4a, Rhox4c, Rhox4d, Rhox4g, Rhox6, Rims1, Rnf112, Ropn1, Saa2, Samd4, Sapcd1, Saxo1, Scg5, Scgb3a1, Scn3a, Scnn1b, Scrg1, Serpinb1a, Spic, Sgca, Spp1,
Sh3tc1, She, SIGLEC5, Six2, Slc11a1, Slc15a1, Slc15a2, Slc16a5, Slc16a9, Slc1a1, Slc22a20, Slc23a4, Slc25a2, Slc25a53, Slc28a2, Slc29a1, Slc35g2, Slc44a1, Slc51a, Slc5a1, Slc5a4a, Slc66a2, Slc6a1, Slc6a13, Slc6a7,
Slco2b1, Smarcd3, Smkr1-ps, Smtnl2, Snap91, Sox21, Spag6, Spats1, Spint5, Spmip11, Spns3, Srgap3, Srpra, Srrm4, Srst, St8sia1, Stard8, Stat4, Stk33, Stra8, Sycn, Synpo, Synpo2l, Tac2, Tafa3,
Tbc1d30, Tbx20, Tbx22, Tbx4, Tcim, Teddm3, Tekt1, Tex13b, Tfcp2l1, Tff2, Tff3, Tg, Tgfbi, Them5, Tiam2, Tktl2, Tm9sf5, Tmem106a, Tmem273, Tmem61, Tmem63c, Tmlhe, Tmprss5, Tnfaip6, Tnfrsf13c,
Tnfrsf17, Tnfrsf25, Tnnt3, Toporsl, Tpbgl, Tph1, Treml4, Tril, Trim36, Trim38, Tshb, Tspan32, Ttll6, Ttll7, Txlnb, Uba2, Ulbp3, Ulk1, Uox, Uroc1, Vash1, Vegfa, Vmn1r199, Vmn1r212, Vmn1r222,
Vmn1r74, Vtcn1, Wdr17, Wfdc15a, Wfdc6a, Xpnpep2, Zbtb44, Zc3h12a, Zc3hav1, Zfp11, Zfp353-ps, Zfp42, Zfp493, Zfp583, Zfp59, Zfp607b, Zfp711, Zfp750, Zfy2, Zg16

Down-regulated or lower (379):
Lrrc31 Gabra3 Col5a2 Trpt1 Slf1 Vax1 Nkx6-2 Hoxc11 Chtf8 Gpr62 Ogn Ptger4 Nobox Sorbs2 Ihh B130020M22RIK Dnah6 Grm5 Rpl10a Btla Plcl2 A930017M01Rik Tcf21 Cyp2b23 Mettl24
Synpr Il15 Hoxb8 Sema5a Gbp6 A830039N20Rik Platr28 Bhlhe41 Erap1 Tbc1d4 Apol7e Sned1 Nkx2-4 Ovol1 RP23-64F17.3 En1 Nim1k Dchs1 Adora2a Vmn1r227 Akr1c6 Pigt Oprk1 Psg19 Ereg
Tlr5 2900011G08Rik Dlx6 Wnt11 Grin2d Dstyk Plppr4 Slc16a10 KRTAP16-6 Speg Kbtbd13 Gabra1 Igf2bp1 Parp9 Krt27 Cacna1s Isg15 Pax6 Fam50b Or7e178 5031439G07Rik Slitrk4 C2cd4d Hoxd11 Cyp2u1
Psmb8 Spz1 BC017612 Rgs12 Fabp12 Ptpn18 Mroh2b Gpr84 Or10d4b 9830144P21Rik H2-Q10 Or8b35 Tap2 H2-Q6 Cntnap3 Creb3l3 Tmem243 Bend6 Cripto Ranbp3l Has2os Mapk12 Tnfsf13b Pdgfrl Sult1c2
Aff3 Duox2 Lalba Igkv4-57-1 Gsx2 Hmx2 Wnt5b Or2y1g Hapln4 Rab19 AW011738 C86695 Or2y12 Jph1 4930578G10Rik Gm4840 BC035947 4930588G17Rik Spink1 Tatdn2 Plaat1 Parp8 Cd8b1 Tmem54 Ccdc194
Bcl11b Tmem100 B3gat2 Dtx3l Mrgpre Abhd2 4933406C10Rik Duoxa2 Casp12 Tnni3k Gm7932 Casr Pitx2 Tmem151a Prss39 Samsn1 Oas1c Sema3c Or5b117 A630010A05Rik Vmn1r231 Mlh3 Adgrg4 Col9a3 EG628561
AU035318 Eya2 Hoxa13 Tal1 Hs3st4 Ikzf1 Cdk5r2 1700121N20Rik Dct Itgbl1 Cmtm1 LOC625360 Kcnj11 0610005C13Rik 4930547E08Rik Cd209b Daam2 Or2y7 Irf1 Krtap21-1 Hycc2 Rab26 Cdh11 Rxrg Cnksr2
Ccser1 Rnase2b Adamts5 B230344G16Rik Optn Klhl6 Gbp3 Gm839 Chl1 Krt71 Abcd2 1700024G13Rik Ptchd4 Hdc Lrp3 Gabra4 Lrg1 Or8b57 GM6617 Mal2 Or10a5 Prap1 Ifld5 BC051019 Hrg
Trim12c Or10al4 Kcns1 4930430J02Rik Cadps Bmp6 Fzd1 Btnl9 Dmrta1 E330033J05Rik Tmem121 Trim15 Sdk1 Ctf2 Clca1 Tapbp Bst2 Fgd3 Crispld1 LOC100040223 Epm2a Cep112 EG666435 4933422A05Rik Tgtp1
Disp2 Tdpoz4 Or2r3 Cd6 1700038P13Rik Dab1 Adamts19 1110032F04Rik 1700016D18Rik Ighv7-3 Psmb11 Cthrc1 1700012E03Rik Cxcl12 D730045A05Rik Hoxd13 Dennd5b Gpc6 Dennd2d Psmb10 1700023G08Rik 1700016P03Rik Mapre3 A530040E14Rik GM3120
Rassf5 Ifi44 Trim30a Casp4 A230055J12RIK Cypt12 Nap1l5 GM1338 Pou3f2 Mycbp2 Brip1 Zic2 Rgs7bp Cplx2 Fut4-ps1 Or56b1b Cfap410 Prdm11 Hoxb7 Zfp944 LOC432562 A430057M04Rik Cldn7 Snhg14 Rtn4rl1
Zfp691 2810459M11Rik Sis D930007N19Rik EG668730 Pmaip1 Asb9 Or8b40 Spta1 Cckbr Grp Or52e2 Lmo2 Atf7ip2 Vrtn 1700001F09Rik Aadat Or4k77 Arsb E030042N06Rik Rps2-ps5 Cxcl17 Or8b101 ABP1 Aadac
Serpinb6b Mysm1 H2-Q1 Ankrd22 Igtp Sp140l2 Helt 2010016I18Rik BC026513 Or2t29 Igkv1-131 Pramel48 EG619965 Gabrr1 Gabra5 Prune2 Gngt1 EG226955 1810034E14Rik 5031410I06Rik C79119 Krtap4-13 EG665871 Card14 Kcnq1ot1
EG625445 Hand1 Nat8l I730030J21Rik S1pr4 ODZ3 AF067061 Ifi204 Gpm6a A730006G06Rik Rassf6 Stfa2 A730098A19Rik Or1e17 Dlx4os Ccdc121 Stfa1 Caln1 H2-M3 Chrm3 Ntrk1 2610028H24Rik Vstm2b Adgrg2 Or14a260
Flg2 Nmi Inpp4b Crct1 Pcdhga3 Gm14015 Pbld1 Rtp4 Zfp352 Speer4cos Tdrd6 Alox15 Fgf8 Spmip9 Dbhos E330016L19Rik Tic1 Dio1 Cdc42bpa Alyreffm14 Trim14 1700027J07Rik Frg2f8 Irgm2 Ssty2
Duxf3 Prrg1 Habp2 Foxc2
